GO term: positive regulation of acrosome reaction
Species: Danio rerio
Database: Gene Ontology annotations
Description: Any process that activates or increases the frequency, rate or extent of the acrosome reaction.
Identifier: GO:2000344
Parent terms: is a regulation of acrosome reaction; is a positive regulation of reproductive process
Regulates: positively regulates acrosome reaction
Aspect: biological process
Evidence codes: IBA biological aspect of ancestor; IEA electronic annotation

Genes annotated directly (5):
- zp3.1 (zona pellucida glycoprotein 3, tandem duplicate 1): involved in, IEA
- zp3.2 (zona pellucida glycoprotein 3, tandem duplicate 2): involved in, IEA
- zp3a.1 (zona pellucida glycoprotein 3a, tandem duplicate 1): involved in, IBA; IEA
- zp3c (zona pellucida glycoprotein 3c): involved in, IBA
- zp3d.2 (zona pellucida glycoprotein 3d tandem duplicate 2): involved in, IBA
